sodium ion transmembrane transport
Mus musculus, Gene Ontology annotations

A process in which a sodium ion is transported from one side of a membrane to the other by means of some agent such as a transporter or pore.

Identifier: GO:0035725
Synonyms: sodium ion membrane transport
Parent terms: is a sodium ion transport; is a monoatomic cation transmembrane transport
Child terms with annotated genes: sodium ion export across plasma membrane (14); sodium ion import across plasma membrane (25)
Aspect: biological process
Evidence codes: IBA biological aspect of ancestor; IDA direct assay; IEA electronic annotation; IGI genetic interaction; IMP mutant phenotype; ISO sequence orthology; ISS sequence or structural similarity

Genes annotated directly (26):
- Asic1 (acid-sensing ion channel 1): involved in, ISS; IBA; IEA; ISO
- Asic5 (acid-sensing ion channel family member 5): acts upstream of or within, IDA PMID:20656685 | involved in, IBA
- Grin1 (glutamate receptor, ionotropic, NMDA1 (zeta 1)): involved in, ISS; ISO
- Kcnk1 (potassium channel, subfamily K, member 1): involved in, ISS; IEA; ISO
- Kcnq2 (potassium voltage-gated channel, subfamily Q, member 2): acts upstream of or within, IGI with Kcnq2 PMID:16464983; IGI with Scn2a PMID:16464983
- Nalcn (sodium leak channel, non-selective): involved in, IDA PMID:17448995; IEA; ISO
- Osr1 (odd-skipped related transcription factor 1): involved in, IMP PMID:31736353
- Scn11a (sodium channel, voltage-gated, type XI, alpha): involved in, IMP PMID:18096591; IMP PMID:18270172; IMP PMID:24719102; IBA
- Scn2a (sodium channel, voltage-gated, type II, alpha): involved in, IMP PMID:10827969; IBA; ISO
- Scn4b (sodium channel, type IV, beta): acts upstream of or within, IDA (occurs in cerebellar granule cell) PMID:20566860; IMP (occurs in cerebellar granule cell) PMID:20566860 | involved in, IEA; ISO
- Scn5a (sodium channel, voltage-gated, type V, alpha): involved in, IMP PMID:24719102; IDA PMID:32175648; IBA; ISO; 1 more
- Slc12a1 (solute carrier family 12, member 1): involved in, IBA; IEA
- Slc12a2 (solute carrier family 12, member 2): involved in, IBA; IEA
- Slc12a3 (solute carrier family 12, member 3): involved in, IDA PMID:24026181; IBA; ISO
- Slc4a9 (solute carrier family 4, sodium bicarbonate cotransporter, member 9): involved in, ISS; ISO
- Slc8a2 (solute carrier family 8 (sodium/calcium exchanger), member 2): involved in, IMP PMID:12818181; IBA; ISO
- Slc8a3 (solute carrier family 8 (sodium/calcium exchanger), member 3): involved in, IMP PMID:14722618; IBA
- Slc8b1 (solute carrier family 8 (sodium/lithium/calcium exchanger), member B1): acts upstream of or within, IDA PMID:14625281
- Slc9a5 (solute carrier family 9 (sodium/hydrogen exchanger), member 5): involved in, ISO; IEA
- Slc9a8 (solute carrier family 9 (sodium/hydrogen exchanger), member 8): involved in, ISS; ISO; IEA
- Slc9a9 (solute carrier family 9 (sodium/hydrogen exchanger), member 9): involved in, IDA PMID:17005858
- Stk39 (serine/threonine kinase 39): involved in, IMP PMID:31736353
- Tpcn1 (two pore channel 1): involved in, IDA PMID:29562233
- Tpcn2 (two pore segment channel 2): involved in, ISS; IEA; ISO
- Wnk1 (WNK lysine deficient protein kinase 1): involved in, IMP PMID:25113964
- Wnk4 (WNK lysine deficient protein kinase 4): involved in, IMP PMID:24026181; IMP PMID:24655003; IMP PMID:25113964; IMP PMID:28365586; 1 more

Genes annotated directly: involved in, IBA; IEA; ISO (10):
- Scnn1g (sodium channel, nonvoltage-gated 1 gamma)
- Hcn4 (hyperpolarization-activated, cyclic nucleotide-gated K+ 4)
- Scn1b (sodium channel, voltage-gated, type I, beta)
- Hcn3 (hyperpolarization-activated, cyclic nucleotide-gated K+ 3)
- Scnn1a (sodium channel, nonvoltage-gated 1 alpha)
- Hcn2 (hyperpolarization-activated, cyclic nucleotide-gated K+ 2)
- Hcn1 (hyperpolarization activated cyclic nucleotide gated potassium channel 1)
- Scnn1b (sodium channel, nonvoltage-gated 1 beta)
- Scn10a (sodium channel, voltage-gated, type X, alpha)
- Scn3b (sodium channel, voltage-gated, type III, beta)

Genes annotated directly: involved in, IBA (28):
- Slc6a11 (solute carrier family 6 (neurotransmitter transporter, GABA), member 11)
- Scn3a (sodium channel, voltage-gated, type III, alpha)
- Slc6a1 (solute carrier family 6 (neurotransmitter transporter, GABA), member 1)
- Slc6a20a (solute carrier family 6 (neurotransmitter transporter), member 20A)
- Slc6a15 (solute carrier family 6 (neurotransmitter transporter), member 15)
- Slc6a20b (solute carrier family 6 (neurotransmitter transporter), member 20B)
- Scn1a (sodium channel, voltage-gated, type I, alpha)
- Slc6a12 (solute carrier family 6 (neurotransmitter transporter, betaine/GABA), member 12)
- Slc6a14 (solute carrier family 6 (neurotransmitter transporter), member 14)
- Slc6a18 (solute carrier family 6 (neurotransmitter transporter), member 18)
- Slc6a6 (solute carrier family 6 (neurotransmitter transporter, taurine), member 6)
- Scn9a (sodium channel, voltage-gated, type IX, alpha)
- Scn7a (sodium channel, voltage-gated, type VII, alpha)
- Slc6a4 (solute carrier family 6 (neurotransmitter transporter, serotonin), member 4)
- Slc6a2 (solute carrier family 6 (neurotransmitter transporter, noradrenalin), member 2)
- Slc6a19 (solute carrier family 6 (neurotransmitter transporter), member 19)
- Slc6a8 (solute carrier family 6 (neurotransmitter transporter, creatine), member 8)
- Slc6a5 (solute carrier family 6 (neurotransmitter transporter, glycine), member 5)
- Slc6a13 (solute carrier family 6 (neurotransmitter transporter, GABA), member 13)
- Slc6a17 (solute carrier family 6 (neurotransmitter transporter), member 17)
- Slc6a21 (solute carrier family 6 member 21)
- Slc6a9 (solute carrier family 6 (neurotransmitter transporter, glycine), member 9)
- Asic3 (acid-sensing ion channel 3)
- Scn8a (sodium channel, voltage-gated, type VIII, alpha)
- Slc6a3 (solute carrier family 6 (neurotransmitter transporter, dopamine), member 3)
- Slc6a16 (solute carrier family 6, member 16)
- Asic4 (acid-sensing ion channel family member 4)
- Slc6a7 (solute carrier family 6 (neurotransmitter transporter, L-proline), member 7)

Genes annotated directly: involved in, IEA (56):
- Slc5a11 (solute carrier family 5 (sodium/glucose cotransporter), member 11)
- Slc13a4 (solute carrier family 13 (sodium/sulfate symporters), member 4)
- Slc5a12 (solute carrier family 5 (sodium/glucose cotransporter), member 12)
- Tmem65 (transmembrane protein 65)
- Slc4a10 (solute carrier family 4, sodium bicarbonate cotransporter-like, member 10)
- Slc24a5 (solute carrier family 24, member 5)
- Cnnm4 (cyclin M4)
- Slc13a3 (solute carrier family 13 (sodium-dependent dicarboxylate transporter), member 3)
- Slc60a2c (solute carrier family 60 member 2C)
- Slc13a1 (solute carrier family 13 (sodium/sulfate symporters), member 1)
- Cacna1g (calcium channel, voltage-dependent, T type, alpha 1G subunit)
- Slc17a8 (solute carrier family 17 (sodium-dependent inorganic phosphate cotransporter), member 8)
- Trpv3 (transient receptor potential cation channel, subfamily V, member 3)
- Slc4a7 (solute carrier family 4, sodium bicarbonate cotransporter, member 7)
- Slc17a7 (solute carrier family 17 (sodium-dependent inorganic phosphate cotransporter), member 7)
- Slc17a4 (solute carrier family 17 (sodium phosphate), member 4)
- Mcoln1 (mucolipin 1)
- Slc17a6 (solute carrier family 17 (sodium-dependent inorganic phosphate cotransporter), member 6)
- Slc34a2 (solute carrier family 34 (sodium phosphate), member 2)
- Slc38a1 (solute carrier family 38, member 1)
- Slc20a2 (solute carrier family 20, member 2)
- Slc5a4b (solute carrier family 5 (neutral amino acid transporters, system A), member 4b)
- Slc17a1 (solute carrier family 17 (sodium phosphate), member 1)
- Slc38a2 (solute carrier family 38, member 2)
- Scn2b (sodium channel, voltage-gated, type II, beta)
- Slc4a11 (solute carrier family 4, sodium bicarbonate transporter-like, member 11)
- Slc5a5 (solute carrier family 5 (sodium iodide symporter), member 5)
- Tmem43 (transmembrane protein 43)
- Slc13a5 (solute carrier family 13 (sodium-dependent citrate transporter), member 5)
- Slc23a1 (solute carrier family 23 (nucleobase transporters), member 1)
- Slc28a3 (solute carrier family 28 (sodium-coupled nucleoside transporter), member 3)
- Chp1 (calcineurin-like EF hand protein 1)
- Slc4a5 (solute carrier family 4, sodium bicarbonate cotransporter, member 5)
- Mcoln3 (mucolipin 3)
- Slc34a3 (solute carrier family 34 (sodium phosphate), member 3)
- Trpm5 (transient receptor potential cation channel, subfamily M, member 5)
- Slc38a5 (solute carrier family 38, member 5)
- Slc5a9 (solute carrier family 5 (sodium/glucose cotransporter), member 9)
- Chp2 (calcineurin-like EF hand protein 2)
- Slc5a3 (solute carrier family 5 (inositol transporters), member 3)
- Kcnk3 (potassium channel, subfamily K, member 3)
- Slc20a1 (solute carrier family 20, member 1)
- Slc5a4a (solute carrier family 5, member 4a)
- Cacna1h (calcium channel, voltage-dependent, T type, alpha 1H subunit)
- Slc5a8 (solute carrier family 5 (iodide transporter), member 8)
- Slc38a4 (solute carrier family 38, member 4)
- Slc17a2 (solute carrier family 17 (sodium phosphate), member 2)
- Kcnk9 (potassium channel, subfamily K, member 9)
- Slc5a10 (solute carrier family 5 (sodium/glucose cotransporter), member 10)
- Slc9b2 (solute carrier family 9, subfamily B (NHA2, cation proton antiporter 2), member 2)
- P2rx7 (purinergic receptor P2X, ligand-gated ion channel, 7)
- Slc41a1 (solute carrier family 41, member 1)
- Slc13a2 (solute carrier family 13 (sodium-dependent dicarboxylate transporter), member 2)
- Slc17a3 (solute carrier family 17 (sodium phosphate), member 3)
- Slc41a3 (solute carrier family 41, member 3)
- Cacna1i (calcium channel, voltage-dependent, alpha 1I subunit)

Genes annotated directly: involved in, ISO (5):
Slc24a2, Unc79, Slc9a2, Slc4a4, Cftr

Genes annotated directly: involved in, IEA; ISO (14):
Ano6 Atp1a1 Atp1a2 Atp1a4 Atp1b1 Atp1b3 Grin2a Nalf1 Pkd2 Pkd2l1 Slc24a1 Slc24a3 Slc24a4 Slc4a8

Genes annotated directly: involved in, IBA; ISO (4):
- Asic2 (acid-sensing ion channel 2)
- Scn4a (sodium channel, voltage-gated, type IV, alpha)
- Slc8a1 (solute carrier family 8 (sodium/calcium exchanger), member 1)
- Unc80 (unc-80, NALCN activator)

Further genes annotated to more specific terms (18):
Atp12a Atp1a3 Atp1b2 Atp4a Atp4b Nedd4l Nppa Slc34a1 Slc5a1 Slc5a2 Slc5a6 Slc9a1 Slc9a3 Slc9a4 Slc9a6 Slc9a7 Slc9c1 Trpm4
